Organism: Homo sapiens
Source: Harmonizome dataset DisGeNET Gene-Disease Associations
Set type: disease
Association: gene-disease associations curated from genetic association studies
Measurement: genetic association by data aggregation from genome-wide association and other genetic association studies

Genes (7):
- APCS (amyloid P component, serum)
- IL17A (interleukin 17A)
- IL17F (interleukin 17F)
- SH2D1A (SH2 domain containing 1A)
- SPP1 (secreted phosphoprotein 1)
- TIMP1 (TIMP metallopeptidase inhibitor 1)
- UNC13D (unc-13 homolog D)

Gene set: Dianzani Autoimmune Lymphoproliferative Syndrome
Link: https://www.disgenet.org/browser/0/1/0/C2931071
